AMBRA1
Homo sapiens, miEAA, NPInter mature

microRNAs (19):
hsa-miR-558 hsa-miR-186-3p hsa-miR-532-3p hsa-miR-339-5p hsa-miR-1228-3p hsa-miR-1260b hsa-miR-4279 hsa-miR-1260a hsa-miR-33a-3p hsa-miR-576-3p hsa-miR-9-3p hsa-miR-744-3p hsa-miR-423-3p hsa-miR-4253 hsa-miR-331-3p hsa-miR-569 hsa-miR-642a-5p hsa-miR-3184-5p hsa-miR-1257
